PMC4865221-pone.0155502.s009.xls-YL Up-Regulated alone-Symbol
Homo sapiens, Enrichr library Rummagene signatures

Study: PMC4865221
Set type: gene sets mined from supplementary tables of open-access papers
Resource: https://rummagene.com/

Labelled up (107):
COL11A2, BPIFB1, ANKRD44, ARHGAP35, ZSCAN29, N4BP2, EXOC6, OLFM4, RNF38, FOS, POSTN, ERICH3, AFF4, COMP, SPHKAP, PDE3A, RUNX2, GASK1B, LMBRD2, RLF, RC3H2, FBLN7, ADAMTS15, MYOC, DOCK5,
LYST, LHFPL2, SPEF2, SYNPO2, CNMD, ITK, CPXM2, FAM13C, DDR2, MATN3, SEMA3D, SLC4A7, ATP11B, TPR, LNPEP, IL6ST, FRZB, TNKS, MUC4, MFAP5, FAM111A, THRAP3, DYNC1H1, FBN1, LOX,
BTBD8, MIS18BP1, JADE2, SLC28A3, BICRAL, ZBED6, GOLM2, VWA5A, NHLRC2, ECRG4, CYLD, ARHGAP20, MEF2A, LIFR, FLRT2, ARID5B, HIPK1, TRAM2, COL14A1, SORBS1, SMPD3, HAPLN1, TRIM33, TP53BP1, MAST4,
FNIP2, SNX13, OAS1, ZBTB38, TMEM67, AHNAK, MSANTD4, ATXN7, CLOCK, PYGO1, HIVEP2, CD84, MBNL2, VCPIP1, ARFGEF2, SERPINB6, MAP3K1, TRANK1, CD109, LRRC18, AGO4, F5, RNF213, CLCA1, PRKCQ,
LACC1, RGS4, PCOLCE2, DUOX2, ZNF280C, ERN1, GLCE
